# H3K9me3_Neurosphere Cultured Cells Cortex Derived

Organism: Homo sapiens
Source: Harmonizome dataset Roadmap Epigenomics Histone Modification Site Profiles
Set type: histone modification site profile
Association: gene-histone modification site profile associations by modification of histone near gene in cell or tissue
Measurement: histone DNA-binding by ChIP-seq

Genes (155):
MIR3689C, NKX6-1, MAP3K20-AS1, HCN1, MIR4743, PCDHB3, POTEH, DCAF4L2, ARHGAP39, KLHL15, HDAC6, LOC100130849, FAM199X, LOC100631378, PDK3, MSL3, ALG13, ZNF880, LOC100499194, INGX, FAM47B, NIBAN3, CDR1, GPR50, HOXB6,
TUBAL3, ZNF275, SBF1P1, ZIC3, PRKACG, LOC285593, MIR4283-2, PABPC3, FAM47C, SNORD61, GPR101, SSX1, LINC02872, KRTAP10-11, FERD3L, MYADML, LOC284661, TIGD7, L1TD1, ZNF506, MIR124-2, ELFN1, MIR4422, SCML1, ELF4,
LOC100132352, PRPS2, XKR4, TMEM47, TEX11, LOC100303749, LOC100506730, HDGFL1, DCAF8L1, KRTAP10-9, ZNF439, HTR2C, ATF7IP2, DACH2, FAM153B, LHX8, TBC1D8B, SNORD115-24, MESTIT1, OTUD6A, LOC100287704, NKRF, RNF113A, SLC6A10P, NRK,
SNX16, MIR888, KRTAP4-6, THOC2, PRR23B, SMIM10L2A, H2BW1, CCDC140, DNAAF6, DMRT2, MED12, PHKA2, LOC401320, LOC100287834, RIMBP2, SPIN3, RTL8C, GABRE, NDUFA1, BAAT, OR10H3, WWC3, EIF4E, ZNF501, IL1RAPL2,
RTL5, SNORA11B, SUMO1P3, NKAP, FRMD8P1, XAGE5, CDYL2, HSP90AB3P, CDC27, PRR23A, PIM2, TSC22D3, NUP62CL, CXCR3, ZMYM3, KRTAP19-2, MIR1469, ZNF75A, ATG4A, LONRF3, FGF13, APOOL, ARHGAP8, MAP3K15, FTMT,
SLITRK2, NKAPL, LOC100190940, LANCL3, RAB37, SYN1, ZPBP2, ROCK1P1, FAM153CP, MIR663A, NLRP5, LOC100240735, TSR2, HSPA7, MAP7D2, LOC100505912, MIR3689D1, MBNL3, RBMXL3, ZNF449, LRG1, OR2Z1, SMIM10L2B, SLC25A5-AS1, SEPTIN6,
MIR3121, DKC1, AMOT, MIR4283-1, ARHGAP6
